Organism: Homo sapiens
Source: Rat Genome Database disease ontology annotations
Evidence codes: IAGP association of genotype and phenotype

Genes annotated directly (1):
- GP9 (glycoprotein IX platelet): IAGP from ClinVar; IAGP from ClinVar PMID:12100158; IAGP from ClinVar PMID:21173099; 1 more

Disease: Bernard-Soulier Syndrome, Type C
Identifier: DOID:9001316
Synonyms: GP-9 related condition; GP9-RELATED DISORDERS
Parent terms: is a Bernard-Soulier syndrome
